Neurodegeneration
Homo sapiens, Human Protein Atlas

Genes (435):
NAXD, SORL1, HTRA2, PSEN2, ENTPD1, UBA5, TM2D3, PLA2G6, FBXO7, CLCN6, ATP2B3, DDHD1, ALDH18A1, MT-ND1, HACE1, DDHD2, PDXK, FBLN5, ATN1, KCNC3, SACS, GOSR2, POLR3B, VPS13A, PNPLA6,
VCP, KCNC1, SMN1, POLR3K, TDP1, NFU1, SNX14, ADPRS, GRN, PIK3R5, SELENOI, NIPA1, LMNB2, SPART, VWA3B, GDAP2, BEAN1, PARK7, COASY, DNAJC13, PSAP, AP4S1, PNPT1, CCDC88C, TBCD,
SERPINI1, SNCAIP, ATG5, TOE1, SETX, DHTKD1, NOP56, ELOVL5, BICD2, SIRT2, CLN8, NRROS, RAB10, SCYL1, NKX6-2, COQ8A, SPG21, NHLRC2, SH3TC2, NGF, MAG, FA2H, NEK1, MTRFR, DCAF8,
B4GALNT1, DAB1, EPM2A, EMC1, ATXN3, ASAH1, TREX1, PITRM1, ATP7A, ELP1, ELP3, KCTD7, CLN6, CYP2U1, TXN2, CNR1, AMPD2, HSPB3, PCYT2, PRKN, ALS2, TRPM7, VAC14, CCDC88A, TMEM230,
NEFH, ABHD16A, MTMR2, TMEM63C, GAN, NALCN, NAGLU, WASHC5, FTH1, CHCHD2, SPTAN1, EXOC2, XRCC1, KCND3, ELOVL4, PRUNE1, ERLIN2, SLC12A1, GRM1, MED11, ANXA11, RTN2, TMEM106B, SMPD1, EMILIN1,
MME, SLC6A3, COA7, DNAJC6, PSEN1, SLC5A6, ITPR3, FMR1, ANG, TDP2, PCLO, PPT1, PRDX3, PPP2R2B, THAP11, AARS1, BAG3, KIF1B, FARS2, DNAJC3, REEP1, ADAM10, SYT14, FAT2, TBCE,
EXOSC1, RARS2, MATR3, DNAJC5, SLC7A6OS, KARS1, HTT, VAMP1, AP4E1, AR, BORCS8, APOE, TIA1, PMP2, TSEN54, FOLR1, MAPT, IGHMBP2, KPNA3, ATP6AP2, SLC12A6, UBQLN2, DNAJB2, EGR2, ITPR1,
UCHL1, MTPAP, WWOX, CCNF, AP4M1, EEFSEC, APP, AIFM1, MED25, FLVCR1, GBF1, SLC31A1, AP5Z1, MPZ, WNK1, KIF1C, AFG3L2, PRICKLE1, PMP22, PRX, YARS1, SLC44A1, SNCA, EXOSC8, NAXE,
HSPB1, CRAT, PLEKHG5, UNC5C, RAB7A, GDAP1, ATP5MC3, TRPV4, LITAF, SYNJ1, TBK1, CERS1, OPTN, PPP5C, THG1L, ARL6IP1, UNC80, CNP, SLC5A7, SMN2, PLD3, PINK1, VRK1, MT-ND2, CHCHD10,
WDR45, DAGLA, KIF1A, WARS1, GNB4, ACO2, GJB1, COQ7, CHMP1A, FGF14, ITM2B, PRDM8, TUBA4A, DBN1, EEF2, ERBB4, ATXN1, ZFYVE27, GBA2, COX6A1, CLN5, ZNHIT3, UBA1, SQSTM1, MPV17,
CLN3, VPS13D, TANGO2, TPP1, CTSF, RETREG1, MORC2, PRPS1, PANK2, SLC25A46, PTPA, CDK5, LMNA, VPS35, LETM1, ATG7, POLG, SYNE1, CWF19L1, SLC9A1, DNM2, CSF1R, ATP13A2, AARS2, HPDL,
ATXN7, CSTB, HEXA, CACNA1A, HSPD1, L1CAM, TMEM240, PRPH, EXOSC9, NOTCH2NLC, HNRNPA1, ATP1A1, NEFL, CYLD, UBAP1, TBP, REPS1, STUB1, AMFR, TARDBP, EXOSC3, MARS2, GCSH, KIDINS220, SLC30A10,
GARS1, GRID2, VPS53, ANO10, PMPCB, SOD1, SDHA, FDXR, AGTPBP1, KLC2, ALG14, TREM2, ATXN10, HSD17B10, COQ2, TRPC3, IREB2, SIGMAR1, JAG1, ATL1, DSTYK, LRP12, ERLIN1, TRIM2, FTL,
PRDM12, C19orf12, REEP2, DPP6, C9orf72, HSPB8, TGM6, GIGYF2, MFN2, SLC33A1, ASCC1, AP4B1, APLP1, PDYN, SPTLC2, PCNA, TTBK2, LRSAM1, BSCL2, CLP1, CTSD, ATXN2, RNF170, NHLRC1, SEPSECS,
INF2, DCTN1, PDK3, EPRS1, SPG7, HARS1, OPA1, HIP1, DTYMK, NARS1, SPG11, SBF1, NDRG1, PUM1, TECPR2, LRRK2, TMX2, FBXO38, EIF4G1, TSEN2, FIG4, FGGY, DAO, ZFYVE26, PRKCG,
SCARB2, TRIP4, FUS, SPTBN2, KIF5A, GJC2, SPAST, HEXB, CHMP2B, SURF1, PMPCA, PFN1, UBTF, ECHS1, VPS13C, TSEN34, UBQLN4, MFSD8, SEMA6B, DST, TWNK, CHP1, IBA57, ABCA7, CYP7B1,
COQ4, ZFHX3, FGD4, TMEM175, CPT1C, SCN11A, FICD, PRICKLE2, PLP1, TFG, CAPN1, CAPRIN1, FARSB, VPS37A, APTX, SPTSSA, CACNA1G, VPS41, NT5C2, PI4KA, SLC39A14, VAPB, HK1, GBA1, RUBCN,
DYNC1H1, PNKP, NPTX1, SBF2, CFAP276, SPTLC1, CADM3, SAMD9L, MARS1, ATM
